# resistance to chemicals: increased (filipin III)

Organism: Saccharomyces cerevisiae S288C
Source: Saccharomyces Genome Database phenotype annotations

Genes whose perturbation gives this phenotype (3):
- ERG2 (C-8 sterol isomerase ERG2): null, classical genetics PMID:18165687
- ERG3 (C-5 sterol desaturase): null, classical genetics PMID:18165687
- ERG6 (sterol 24-C-methyltransferase): null, classical genetics PMID:18165687

Parent terms: is a resistance to chemicals: increased
